Organism: Homo sapiens
Source: Harmonizome dataset GeneSigDB Published Gene Signatures
Set type: PubMedID
Association: gene-PubMedID associations by PubMedID of publication reporting gene signature
Measurement: association by data aggregation

Genes (46):
AFP BTG2 CCT4 CCT5 CCT7 CD63 CDC25A CDC7 CDK4 CSE1L CTBP2 CTSL DDR1 ECT2 HSPA8 KPNB1 LGMN MAP3K1 MAPK3 MCM3 MCM6 MMP12 MMP7 MMP9 PDE4A
PES1 PITPNM1 RAB3D RGS2 RPL10A RPL26 RPL35 RPL36 RPL7 RPL8 RPS19 RPS24 RPS6 RPS7 S100A6 SET SPHK1 TFF3 TNFSF11 TRAF2 YWHAH

Gene set: 15565109-Table2
Study: PMID:15565109
Link: http://genesigdb.org/genesigdb/signaturedetail.jsp?signatureId=15565109-Table2
